microRNA: rno-miR-204-5p
Species: Rattus norvegicus
Database: miRDB v6.0
Method: targets predicted by MirTarget, scored from 50 to 100; a score above 80 is most likely real

Predicted targets, score 80 to 90 (83):
- Eef1e1 (eukaryotic translation elongation factor 1 epsilon 1)
- Tifa (TRAF-interacting protein with forkhead-associated domain)
- Sf3b1 (splicing factor 3b, subunit 1)
- Fry (FRY microtubule binding protein)
- Insc (INSC, spindle orientation adaptor protein)
- Ankfy1 (ankyrin repeat and FYVE domain containing 1)
- Slc35f5 (solute carrier family 35, member F5)
- Bcl2 (BCL2, apoptosis regulator)
- Nfkb2 (nuclear factor kappa B subunit 2)
- Chp2 (calcineurin-like EF hand protein 2)
- C8h11orf87 (similar to human chromosome 11 open reading frame 87)
- Tmem178b (transmembrane protein 178B)
- Arcn1 (archain 1 coat protein complex I subunit delta)
- Cpne8 (copine 8)
- Uba6 (ubiquitin-like modifier activating enzyme 6)
- Alpl (alkaline phosphatase, biomineralization associated)
- Ago1 (argonaute RISC component 1)
- Lrp2 (LDL receptor related protein 2)
- Acsl4 (acyl-CoA synthetase long-chain family member 4)
- Rps6kc1 (ribosomal protein S6 kinase C1)
- Grm1 (glutamate metabotropic receptor 1)
- Hapstr1 (HUWE1 associated protein modifying stress responses)
- Clmp (CXADR like cell adhesion molecule)
- Lingo4 (leucine rich repeat and Ig domain containing 4)
- Bloc1s2 (biogenesis of lysosomal organelles complex-1, subunit 2)
- C1qtnf3 (C1q and TNF related 3)
- Sec24d (SEC24 homolog D, COPII component)
- Lamp1 (lysosome associated membrane protein 1)
- Abraxas2 (abraxas 2, BRISC complex subunit)
- Smim13 (small integral membrane protein 13)
- Ube2k (ubiquitin-conjugating enzyme E2K)
- Mapre2 (microtubule-associated protein, RP/EB family, member 2)
- Rps6ka5 (ribosomal protein S6 kinase A5)
- Synj2 (synaptojanin 2)
- Klhl29 (kelch-like family member 29)
- Srsf6 (serine and arginine rich splicing factor 6)
- Plxna2 (plexin A2)
- Wee1 (WEE1 G2 checkpoint kinase)
- Stxbp5 (syntaxin binding protein 5)
- C16h13orf46 (similar to human chromosome 13 open reading frame 46)
- Cpne6 (copine 6)
- Tnf (tumor necrosis factor)
- Ociad2 (OCIA domain containing 2)
- Trnt1 (tRNA nucleotidyl transferase 1)
- Btbd1 (BTB domain containing 1)
- Relt (RELT, TNF receptor)
- Glo1 (glyoxalase 1)
- Rhobtb3 (Rho-related BTB domain containing 3)
- Arid3b (AT-rich interaction domain 3B)
- Rgs12 (regulator of G-protein signaling 12)
- Siral2 (SIR2 antiphage like 2)
- Gsdma (gasdermin A)
- Celsr3 (cadherin, EGF LAG seven-pass G-type receptor 3)
- Six4 (SIX homeobox 4)
- Serpinb5 (serpin family B member 5)
- Agpat4 (1-acylglycerol-3-phosphate O-acyltransferase 4)
- Epha4 (Eph receptor A4)
- Crtac1 (cartilage acidic protein 1)
- Ankrd13a (ankyrin repeat domain 13a)
- Adcy6 (adenylate cyclase 6)
- Nova1 (NOVA alternative splicing regulator 1)
- Otulin (OTU deubiquitinase with linear linkage specificity)
- Ccdc68 (coiled-coil domain containing 68)
- Shc1 (SHC adaptor protein 1)
- Pitx1 (paired-like homeodomain 1)
- Arx (aristaless related homeobox)
- Lhfpl6 (LHFPL tetraspan subfamily member 6)
- Abcb10 (ATP binding cassette subfamily B member 10)
- Mapk4 (mitogen-activated protein kinase 4)
- Crat (carnitine O-acetyltransferase)
- Npl (N-acetylneuraminate pyruvate lyase)
- Bcat1 (branched chain amino acid transaminase 1)
- Fsaf1 (40S small subunit processome assembly factor 1)
- Zfp521 (zinc finger protein 521)
- Pum2 (pumilio RNA-binding family member 2)
- Hoxc8 (homeobox C8)
- Efnb3 (ephrin B3)
- Msx2 (msh homeobox 2)
- Sp1 (Sp1 transcription factor)
- Igf2r (insulin-like growth factor 2 receptor)
- Mogat1 (monoacylglycerol O-acyltransferase 1)
- Zfp36l1 (zinc finger protein 36, C3H type-like 1)
- Grpel2 (GrpE-like 2, mitochondrial)

Predicted targets, score 90 to 100 (79):
- Ap1s2 (adaptor related protein complex 1 subunit sigma 2)
- Ap2a2 (adaptor related protein complex 2 subunit alpha 2)
- Ap3m1 (adaptor related protein complex 3 subunit mu 1)
- Arap2 (ArfGAP with RhoGAP domain, ankyrin repeat and PH domain 2)
- Arhgap11a (Rho GTPase activating protein 11A)
- Arl8b (ARF like GTPase 8B)
- Atf6 (activating transcription factor 6)
- Bmpr1a (bone morphogenetic protein receptor type 1A)
- C2cd2 (C2 calcium-dependent domain containing 2)
- Camk1 (calcium/calmodulin-dependent protein kinase I)
- Ccdc117 (coiled-coil domain containing 117)
- Cemip2 (cell migration inducing hyaluronidase 2)
- Chp1 (calcineurin-like EF-hand protein 1)
- Clca4l (chloride channel calcium activated 4-like)
- Cox5a (cytochrome c oxidase subunit 5A)
- Creb5 (cAMP responsive element binding protein 5)
- Ctps2 (CTP synthase 2)
- Cwf19l1 (CWF19 like cell cycle control factor 1)
- Dmtf1 (cyclin D binding myb-like transcription factor 1)
- Dnajc14 (DnaJ heat shock protein family (Hsp40) member C14)
- Dnm2 (dynamin 2)
- Dpf1 (double PHD fingers 1)
- Ebf2 (EBF transcription factor 2)
- Efemp2 (EGF-like fibulin extracellular matrix protein 2)
- Epha5 (EPH receptor A5)
- Ephb6 (Eph receptor B6)
- Esrrg (estrogen-related receptor gamma)
- Evc2 (EvC ciliary complex subunit 2)
- Ezr (ezrin)
- Farp1 (FERM, ARH/RhoGEF and pleckstrin domain protein 1)
- Fhip1b (FHF complex subunit HOOK interacting protein 1B)
- Flrt1 (fibronectin leucine rich transmembrane protein 1)
- Foxc1 (forkhead box C1)
- Fras1 (Fraser extracellular matrix complex subunit 1)
- Frs2 (fibroblast growth factor receptor substrate 2)
- Gata6 (GATA binding protein 6)
- Gcnt2 (glucosaminyl (N-acetyl) transferase 2)
- Has2 (hyaluronan synthase 2)
- Hook3 (hook microtubule-tethering protein 3)
- Hsd17b12 (hydroxysteroid (17-beta) dehydrogenase 12)
- Hyal4 (hyaluronidase 4)
- Inpp4a (inositol polyphosphate-4-phosphatase type I A)
- Itpr1 (inositol 1,4,5-trisphosphate receptor, type 1)
- Klhl24 (kelch-like family member 24)
- Larp4b (La ribonucleoprotein 4B)
- Lrrn4cl (LRRN4 C-terminal like)
- Lsm5 (LSM5 homolog, U6 small nuclear RNA and mRNA degradation associated)
- Lypd6b (Ly6/Plaur domain containing 6B)
- Mcoln1 (mucolipin TRP cation channel 1)
- Naa15 (N(alpha)-acetyltransferase 15, NatA auxiliary subunit)
- Nr3c1 (nuclear receptor subfamily 3, group C, member 1)
- Ntrk2 (neurotrophic receptor tyrosine kinase 2)
- Pax9 (paired box 9)
- Pdp1 (pyruvate dehydrogenase phosphatase catalytic subunit 1)
- Ppat (phosphoribosyl pyrophosphate amidotransferase)
- Prelid2 (PRELI domain containing 2)
- Rab22a (RAB22A, member RAS oncogene family)
- Ranbp6 (RAN binding protein 6)
- Rbm41 (RNA binding motif protein 41)
- Rere (arginine-glutamic acid dipeptide repeats)
- Rnf138 (ring finger protein 138)
- Rreb1 (ras responsive element binding protein 1)
- Rtkn2 (rhotekin 2)
- Sdhaf1 (succinate dehydrogenase complex assembly factor 1)
- Slc25a46 (solute carrier family 25, member 46)
- Slc43a1 (solute carrier family 43 member 1)
- Spryd7 (SPRY domain containing 7)
- Ssr3 (signal sequence receptor subunit 3)
- Ssrp1 (structure specific recognition protein 1)
- St7 (suppression of tumorigenicity 7)
- Stk17b (serine/threonine kinase 17b)
- Tmx4 (thioredoxin-related transmembrane protein 4)
- Tnfaip8 (TNF alpha induced protein 8)
- Tnrc6b (trinucleotide repeat containing adaptor 6B)
- Tox3 (TOX high mobility group box family member 3)
- Ttyh1 (tweety family member 1)
- Zcchc24 (zinc finger CCHC-type containing 24)
- Zfp423 (zinc finger protein 423)
- Zfp629 (zinc finger protein 629)
